GO term: response to interleukin-6
Species: Gallus gallus
Database: Gene Ontology annotations
Description: Any process that results in a change in state or activity of a cell or an organism (in terms of movement, secretion, enzyme production, gene expression, etc.) as a result of an interleukin-6 stimulus.
Identifier: GO:0070741
Synonyms: response to IL-6
Parent terms: is a response to cytokine
Child terms with annotated genes: cellular response to interleukin-6 (16)
Aspect: biological process
Evidence codes: IEA electronic annotation

Genes annotated directly (1):
- STAT4 (signal transducer and activator of transcription 4): involved in, IEA

Further genes annotated to more specific terms (16):
CEBPA CTR9 FER IL31RA IL6 IL6R IL6ST JAK1 NFKB1 PID1 PTPRT SBNO2 SRC ST3GAL6 STAT3 YAP1
